# mitochondrial DNA depletion syndrome 9

Organism: Xenopus laevis
Source: Alliance of Genome Resources disease annotations
Evidence codes: IEA electronic annotation

A mitochondrial DNA depletion syndrome that is characterized by infantile onset of hypotonia, lactic acidosis, severe psychomotor retardation, progressive neurologic deterioration, and excretion of methylmalonic acid, and has material basis in autosomal recessive inheritance of homozygous or compound heterozygous mutation in the alpha subunit of the succinate-CoA ligase gene on chromosome 2p11.

Associated genes (2):
- suclg1.L (succinate-CoA ligase, alpha subunit L homeolog): implicated via orthology, IEA based on SUCLG1 (Hsa)
- suclg1.S (succinate-CoA ligase, alpha subunit S homeolog): implicated via orthology, IEA based on SUCLG1 (Hsa)

Identifier: DOID:0080128
Synonyms: fatal infantile lactic acidosis; Mitochondrial DNA Depletion Syndrome 9 (Encephalomyopathic Type with Methylmalonic Aciduria); mitochondrial DNA depletion syndrome 9 (encephalomyopathic with methylmalonic aciduria); MTDPS9; SUCLG1-RELATED CONDITION
Parent terms: is a autosomal recessive disease; is a mitochondrial DNA depletion syndrome; is a lactic acidosis; is a Succinate-Coa Ligase Deficiency
